# mucolipidosis

Organism: Danio rerio
Source: Alliance of Genome Resources disease annotations
Evidence codes: IEA electronic annotation; TAS traceable author statement

A lipid storage disease that is characterized by increased storage of carbohydrates and lipids.

Associated genes (3):
- gnptab (N-acetylglucosamine-1-phosphate transferase subunits alpha and beta): implicated, TAS PMID:36096887
- lyset (lysosomal enzyme trafficking factor): implicated, TAS PMID:36096887
- neu1 (neuraminidase 1): implicated via orthology, IEA based on NEU1 (Hsa)

Further genes annotated to more specific terms (10):
cdc42 gnptg mcoln1a mcoln1b mcoln2 mcoln3a mcoln3b myo5aa myo5ab myo5b

Identifier: DOID:0080488
Synonyms: mucolipidoses
Parent terms: is a lipid storage disease
Child terms with annotated genes: mucolipidosis II alpha/beta (1); mucolipidosis III alpha/beta (1); mucolipidosis type IV (5); mucolipidosis III gamma (1); glycoproteinosis (12)
